Organism: Homo sapiens
Source: Harmonizome dataset Phosphosite Textmining Biological Term Annotations
Set type: biological term
Association: protein-biological term associations by occurrence of biological term in abstracts of publications describing phosphosite on protein
Measurement: association by text-mining

Genes (781):
AAK1, ABCG2, ABL1, ACACA, ACO1, ADAM17, ADD1, ADRB2, AFF1, AHR, AICDA, AK7, AKAP12, AKT1, AKT1S1, AKT3, ALOX5, ANKRD17, ANP32B, APC, APP, AQP1, AQP2, AQP4, AR,
ARAP3, ARHGAP33, ARHGEF2, ATF1, ATF2, ATF4, ATM, ATP1A1, ATP6V1A, ATP7B, ATRIP, ATXN1, AURKA, AURKB, AXIN1, BACH1, BAD, BAG6, BANP, BAX, BAZ1B, BCAR1, BCL10, BCL2, BCL2L11,
BEST1, BID, BIRC5, BLVRA, BMF, BRAF, BRCA1, BRF1, BRIP1, BTK, CACNA1B, CACNA1C, CACNB2, CALD1, CAMK1, CAMK2A, CAMK2B, CAMK4, CANX, CARM1, CASK, CASP1, CASP6, CASP7, CASP8,
CASP9, CAT, CAV1, CBL, CBLB, CBX4, CCND1, CCNE1, CCNE2, CCNH, CD1D, CD247, CD3E, CDC20, CDC25A, CDC25C, CDC6, CDC7, CDC73, CDCA2, CDCA7, CDK1, CDK2, CDK5, CDK9,
CDKN1A, CDKN1B, CDKN2A, CDKN2D, CDX2, CEACAM1, CEBPA, CEBPB, CEBPE, CELF2, CFL1, CFLAR, CFTR, CHEK1, CHEK2, CHN2, CHRNB1, CHRND, CHUK, CILK1, CLDN1, CLOCK, CORO1A, CPEB1, CREB1,
CREBBP, CREM, CRK, CRKL, CRMP1, CROCC, CRTC2, CRYAB, CSF1R, CSF2RB, CSNK1D, CSNK1E, CSRP2, CTBP1, CTBP2, CTCF, CTDP1, CTNNB1, CTPS1, CTPS2, CUL5, CUX1, CYLD, CYP1A1, CYSLTR1,
DAB1, DAPK1, DAXX, DAZAP1, DBNL, DCK, DCLK1, DCP1A, DGKG, DIXDC1, DLC1, DLG1, DOCK7, DOK1, DPM1, DPYSL2, DTL, DUSP1, DUSP5, DUSP6, DUT, DVL2, DYNLL1, DYRK1A, E2F1,
E2F5, ECT2, EDC3, EEF1A1, EEF2, EGFR, EIF2AK2, EIF2AK3, EIF2B5, EIF2S1, EIF4B, EIF4E, EIF4EBP1, EIF4ENIF1, EIF4G1, EIF4G3, ELAVL1, ELF1, ELF4, ELK1, ENAH, EP300, EPAS1, EPHA3, EPHA4,
EPOR, ERBB2, ERBB4, ERN1, ERRFI1, ESR1, ESR2, ESRRA, ESRRG, ETS1, ETS2, ETV1, ETV6, EZH2, EZR, F3, FADD, FAF1, FBXO4, FBXW7, FBXW8, FCRL6, FES, FGD1, FGFR1,
FHIT, FLNA, FLT3, FMR1, FOS, FOSB, FOSL1, FOXA2, FOXC1, FOXM1, FOXO1, FOXO3, FOXO4, FPR2, FSCN1, FXYD1, FYN, G3BP1, GAB1, GAB2, GABPA, GABRB2, GAP43, GATA1, GATA4,
GCH1, GFPT1, GFPT2, GHRL, GJA1, GKAP1, GLI1, GLI3, GLUL, GMNN, GNAI2, GORASP1, GPI, GPM6A, GRB7, GRIA1, GRIA2, GRIK1, GRIN2A, GRIN2B, GRIN2C, GRK2, GRM5, GRM7, GSK3A,
GSK3B, GTF2I, GTF2IRD1, GYS1, H1-2, H2AC4, H2AX, H2BC15, H2BC3, H3-3A, H3-3B, H3C1, H3C14, H3C2, HAND1, HBEGF, HCN2, HDAC4, HDAC5, HDAC7, HDAC9, HES1, HES6, HIF1A, HMGB1,
HMGN1, HMOX1, HNF4A, HORMAD1, HORMAD2, HRAS, HRH1, HSF1, HSP90AA1, HSPA9, HSPB1, HSPB6, HTRA2, HTT, IFI16, IFNAR1, IFNAR2, IFNGR1, IGF2BP1, IGF2BP3, IKBKB, IL2RB, IL6ST, ILF3, INSR,
IP6K2, IPMK, IQGAP1, IRAK1BP1, IRF1, IRF3, IRF4, IRF5, IRF7, IRF8, IRS1, IRS2, IRX2, ITGA4, ITGB3, ITPR1, JAK1, JAK2, JUN, JUNB, JUND, KARS1, KCND2, KCNJ1, KCNJ11,
KCNJ2, KCNN1, KCNQ2, KDR, KHSRP, KIT, KMT5A, KRT8, LATS1, LBR, LCK, LCP1, LCP2, LIFR, LIMA1, LIMK1, LIMK2, LIPE, LMNA, LPAR1, LPCAT2, LRATD1, LRP6, LRRK2, LYN,
MAF, MAFA, MAP1B, MAP2K1, MAP2K2, MAP2K3, MAP2K4, MAP2K6, MAP3K5, MAP3K7, MAP3K8, MAP4K1, MAPK1, MAPK14, MAPK3, MAPK7, MAPK8, MAPK8IP3, MAPK9, MAPKAPK2, MAPKAPK5, MAPT, MARCKS, MARCKSL1, MARK2,
MARK3, MARS1, MAZ, MCM2, MCM3, MDM2, MDM4, MECP2, MED1, MEF2A, MEF2C, MEF2D, MELK, MERTK, MET, MITF, MKLN1, MKNK1, MLXIPL, MME, MMP14, MOB1A, MOS, MSN, MTOR,
MXD1, MYB, MYBL2, MYC, MYL12B, MYL9, MYOCD, MYOD1, MYOG, MYOZ2, MZF1, NACC1, NBN, NCOA3, NCOR1, NCOR2, NEDD4L, NEFL, NEK6, NET1, NEUROD1, NEUROG1, NEUROG2, NF2, NFAT5,
NFATC1, NFATC4, NFE2, NFE2L1, NFE2L2, NFIL3, NFKB1, NFKB2, NFKBIA, NGFR, NME1, NME2, NMNAT1, NOS1, NOS3, NOTCH1, NOXA1, NPAT, NPHP1, NPM1, NR1D1, NR1H2, NR1H3, NR1I2, NR2C1,
NR3C1, NR4A1, NR4A2, NR5A1, NRL, NSMF, NTRK1, NTRK2, NUAK1, NUDC, NUMA1, NUSAP1, OCLN, OPN4, OPRD1, OPRM1, OPTN, ORAI1, OSBPL9, OXSR1, PA2G4, PAG1, PAH, PAK1, PAK2,
PAK3, PANX2, PBK, PCBP1, PCGF1, PCGF6, PDCD4, PDE11A, PDE4A, PDE4D, PDGFRB, PDHA1, PDPK1, PDX1, PDZK1, PEA15, PEAK1, PER2, PFKFB1, PFKFB2, PFKFB3, PGAP3, PGR, PHB1, PHB2,
PHLDA1, PHOX2A, PI4KB, PIAS1, PIK3R1, PIK3R3, PIMREG, PIP5K1C, PITPNB, PLA2G4A, PLAU, PLCG1, PLD1, PLD2, PLIN1, PLK1, PLK2, PLK4, PLN, POLDIP3, POLR2A, POU2AF1, POU4F1, PPARA, PPARG,
PPARGC1A, PPM1B, PPP1R12A, PPP1R12C, PPP1R1A, PPP1R9B, PPP2CA, PPP2R5D, PRKAA1, PRKAA2, PRKACA, PRKCA, PRKCB, PRKCD, PRKCE, PRKCG, PRKCZ, PRKD1, PRKD2, PRKDC, PRKRA, PRL, PRLR, PRPF19, PSEN1,
PSEN2, PSMA7, PTEN, PTK2, PTK2B, PTK6, PTPN1, PTPN12, PTPN18, PTPN2, PTPN6, PTPN7, PTPRA, PTRH2, PXN, RAB11FIP5, RAB3IP, RACGAP1, RACK1, RAD17, RAD51, RAD9A, RAF1, RALGAPA2, RAPGEF1,
RARA, RARB, RASGRF1, RASSF1, RB1, RBBP8, RBCK1, RCHY1, RDX, RELA, RET, REV3L, RHEB, RHO, RHOA, RHOT1, RHOT2, RIMS1, RNF11, RNF2, ROBO1, RORA, RPL13A, RPLP2, RPS3,
RPS6, RPS6KA1, RPS6KA3, RPS6KA5, RPS6KB1, RPTOR, RRN3, RUNX2, RXRA, SATB1, SDC4, SFPQ, SGK1, SHC1, SIAH2, SIK1, SIK2, SIPA1L1, SIRT1, SIT1, SKAP2, SLC10A2, SLC12A1, SLC12A2, SLC12A3,
SLC24A2, SLC6A4, SLC9A1, SMAD1, SMAD2, SMAD3, SMAD5, SMAD6, SMAD9, SMARCD3, SMC1A, SMYD2, SMYD3, SNAI1, SNAP25, SNAPIN, SNCA, SOX9, SP1, SP7, SPI1, SPRY4, SRC, SREBF1, SREBF2,
SRF, SRSF1, SSB, STAP2, STAR, STARD10, STAT1, STAT3, STAT4, STAT5A, STAT5B, STAT6, STK11, STK24, STK3, STK38, STK38L, STK39, STMN1, STMN2, SYK, SYN1, SYN2, SYN3, TAX1BP1,
TBC1D1, TBC1D4, TBK1, TBL1X, TBL1XR1, TBX21, TCF3, TDP2, TEAD1, TEC, TERT, TFAP2A, TFEB, TGFBR1, TH, THEM4, THOP1, THRA, TICRR, TIRAP, TLE1, TLR3, TNK2, TOB1, TOB2,
TOP1, TOP2A, TOPORS, TP53, TP63, TP73, TPH2, TRAF2, TRAF3IP2, TRIM21, TRIM28, TRPC4, TRPC5, TRPC6, TRPM6, TRPV1, TSC2, TSPY1, TUBG1, TWIST1, UHRF1, URI1, USF1, USP10, USP4,
VASP, VAV1, VAV3, VAX2, VCP, VDR, VIM, VIPAS39, VRK1, WASF1, WBP2, WDR77, WEE1, WNK1, WWOX, WWTR1, XBP1, XRCC6, YAP1, YBX1, YES1, YWHAB, YWHAH, YWHAZ, YY1,
ZAP70, ZC3H12A, ZIC2, ZNF148, ZNF692, ZNHIT1

Gene list: gene-expression-regulation
